Organism: Macaca mulatta
Source: Gene Ontology annotations
Aspect: cellular component
Evidence codes: IEA electronic annotation

Genes annotated directly: located in, IEA (5):
- HSP90AB1 (heat shock protein 90 alpha family class B member 1)
- SERPINI1 (serpin family I member 1)
- PCSK1 (proprotein convertase subtilisin/kexin type 1)
- HSP90AA1 (heat shock protein 90 alpha family class A member 1)
- DBH (dopamine beta-hydroxylase)

Further genes annotated to more specific terms (17):
A0A5F7Z9Q7, ACTN1, ACTN2, ELANE, F5, F8, FUCA1, FUCA2, GZMM, IGF1, ORM1, PDYN, PENK, TGFB1, TGFB2, TGFB3, VPS13A

GO term: secretory granule lumen
The volume enclosed by the membrane of a secretory granule.
Identifier: GO:0034774
Parent terms: is a cytoplasmic vesicle lumen; part of secretory granule
Child terms with annotated genes: platelet alpha granule lumen (7); chromaffin granule lumen (2); azurophil granule lumen (5); specific granule lumen (1); dense core granule lumen (4)
